# 58-64-0

Organism: Homo sapiens
Source: DSigDB
Evidence: ChEMBL activity

Targets (1):
- HSPA8 (heat shock protein family A (Hsp70) member 8): IC50 280.0 nM
